Gene list: Functional digestive disorders
Species: Homo sapiens
Database: Enrichr library PheWeb 2019
Set type: genes mapped to variants associated with a trait
Resource: http://pheweb.sph.umich.edu/

Genes (25):
ANKRD1, AUTS2, B3GALT5, CD83, CRELD2, EEA1, ENPP6, FAM133A, FGF13, FSCB, GMDS, HACD1, KCNQ1, KIAA0825, LINC00923, MTUS2, NOS2, PEBP4, PPM1L, RASSF9, RBFOX1, SCP2, TIAM1, TP53I11, UNC80
